# mitochondrial processing peptidase complex (GO:0017087)

Organism: Homo sapiens
Source: miEAA, GO Annotations indirect mature

microRNAs (74):
hsa-let-7a-5p, hsa-let-7b-5p, hsa-let-7c-5p, hsa-let-7d-5p, hsa-let-7e-5p, hsa-let-7f-5p, hsa-let-7g-5p, hsa-let-7i-5p, hsa-miR-1226-3p, hsa-miR-1247-3p, hsa-miR-1273h-5p, hsa-miR-1293, hsa-miR-149-3p, hsa-miR-197-3p, hsa-miR-202-3p, hsa-miR-218-5p, hsa-miR-219b-3p, hsa-miR-24-3p, hsa-miR-26b-5p, hsa-miR-302f, hsa-miR-30b-3p, hsa-miR-30c-1-3p, hsa-miR-30c-2-3p, hsa-miR-3122, hsa-miR-363-5p,
hsa-miR-3689a-3p, hsa-miR-3689b-3p, hsa-miR-3689c, hsa-miR-3689d, hsa-miR-3692-5p, hsa-miR-383-3p, hsa-miR-3913-5p, hsa-miR-3929, hsa-miR-423-5p, hsa-miR-4284, hsa-miR-4433a-3p, hsa-miR-4458, hsa-miR-4478, hsa-miR-4483, hsa-miR-4500, hsa-miR-450a-1-3p, hsa-miR-4668-5p, hsa-miR-4726-3p, hsa-miR-4728-5p, hsa-miR-4746-3p, hsa-miR-4768-3p, hsa-miR-5008-5p, hsa-miR-6131, hsa-miR-6134, hsa-miR-6513-5p,
hsa-miR-665, hsa-miR-6745, hsa-miR-6748-5p, hsa-miR-6756-5p, hsa-miR-6766-5p, hsa-miR-6769a-5p, hsa-miR-6769b-5p, hsa-miR-6779-5p, hsa-miR-6780a-5p, hsa-miR-6785-5p, hsa-miR-6788-5p, hsa-miR-6799-5p, hsa-miR-6801-5p, hsa-miR-6851-5p, hsa-miR-6880-5p, hsa-miR-6883-5p, hsa-miR-6888-5p, hsa-miR-7106-5p, hsa-miR-7160-5p, hsa-miR-7162-3p, hsa-miR-7847-3p, hsa-miR-7977, hsa-miR-887-5p, hsa-miR-98-5p
